GeneRIF Biological Term Annotations
Organism: Homo sapiens
Source: Harmonizome
Statements describing functions of genes distilled from biomedical publications

## pyrococcus
Genes: AMMECR1, GALK1

## deltacsrc
Genes: PRKCD, SRC

## d2activity
Genes: DIO2, MARCHF6

## mapkcox2dependent
Genes: F2R, TFPI2

## hyperproliferating
Genes: FOS, PRSS27

## shrinking
Genes: BIRC5, NDC80

## mertkbinding
Genes: MERTK, TUB, TULP1

## debatable
Genes: ABCA1, FOSB

## walltethering
Genes: CENPE, KIF2C

## plasticbased
Genes: SERPINF1, VEGFA

## cnbinding
Genes: AKAP5, CABIN1, PPP3CA

## pdcd21
Genes: PRKN, PDCD2

## criptogrp78
Genes: HSPA5, PIK3CG, SMAD2, SMAD3, CRIPTO, TGFB1

## bips
Genes: DNAJB11, HSPA5

## il4responsive
Genes: HNF1A, PIGR, STAT6

## polyphen
Genes: AGT, CFTR

## evolutional
Genes: JAK2, MEF2B, PCM1

## prevly
Genes: CRYAA, CRYGC, CRYGD

## hyperfiltration
Genes: INS, SLC7A1

## wdrepeat
Genes: CFAP57, NSMAF, WDFY2, WIPI1, WIPI2

## personalizing
Genes: ATIC, BCL2L11, MTHFR

## suppressivefactor
Genes: CDK4, MIRLET7C

## assiociated
Genes: IL10, IL10RB

## interceptor
Genes: ACKR3, CXCL11, CXCL12

## cingulin
Genes: CGN, CGNL1, MAGI3

## taskirrelevant
Genes: COMT, DRD4, SLC6A3

## nmethylated
Genes: CXCR4, IAPP

## c1910ct
Genes: LITAF, LMNA

## secondsite
Genes: CFTR, DMPK, LAMB3, TP53, WAS

## proil18
Genes: CASP1, CASP3, GZMB, IL18

